# protein-glutamine N-methyltransferase activity

Organism: Macaca mulatta
Source: Gene Ontology annotations
Aspect: molecular function
Evidence codes: IBA biological aspect of ancestor; IEA electronic annotation

Catalysis of the reaction: L-glutaminyl-[protein] + S-adenosyl-L-methionine = N(5)-methyl-L-glutaminyl-[protein] + S-adenosyl-L-homocysteine + H+.

Genes annotated directly (2):
- HEMK2 (HemK methyltransferase 2, ETF1 glutamine and histone H4 lysine): enables, IEA
- HEMK1 (HemK methyltransferase family member 1): enables, IBA

Further genes annotated to more specific terms (2):
FBL, FBLL1

Identifier: GO:0036009
Synonyms: protein glutamine N-methylase activity; protein glutamine N-methyltransferase activity
Parent terms: is a N-methyltransferase activity; is a protein methyltransferase activity; is a S-adenosylmethionine-dependent methyltransferase activity
Child terms with annotated genes: peptide chain release factor N(5)-glutamine methyltransferase activity (1); histone H2AQ104 methyltransferase activity (2)
